DM3
Homo sapiens, Harmonizome dataset CCLE Cell Line Gene CNV Profiles

cell line derived from pleura (Cancer Cell Line Encyclopedia)

Set type: cell line
Association: gene-cell line associations by copy number variation of gene across cell lines
Measurement: copy number variation by microarray

High copy number (2):
GRAPL, LOC440117

Low copy number (19):
- IDO2 (indoleamine 2,3-dioxygenase 2)
- FBXW10B (F-box and WD repeat domain containing 10B)
- STEAP1B (STEAP family member 1B)
- HS6ST3 (heparan sulfate 6-O-sulfotransferase 3)
- CAMKMT (calmodulin-lysine N-methyltransferase)
- LOC440896
- CEP85L (centrosomal protein 85L)
- ZNG1F (Zn regulated GTPase metalloprotein activator 1F)
- FOXD4L6 (forkhead box D4 like 6)
- PGM5P2 (phosphoglucomutase 5 pseudogene 2)
- PTPRT (protein tyrosine phosphatase receptor type T)
- BLOC1S5-TXNDC5 (BLOC1S5-TXNDC5 readthrough (NMD candidate))
- MGAM (maltase-glucoamylase)
- GUSBP1 (GUSB pseudogene 1)
- LOC100132352
- FAM27C (family with sequence similarity 27 member C)
- ARL17B (ARF like GTPase 17B)
- TRIM64B (tripartite motif containing 64B)
- FEM1A (fem-1 homolog A)
